# 22q11 Deletion Syndrome

Organism: Homo sapiens
Source: DisGeNET, curated associations
Class: Disease or Syndrome

Associated genes (10):
- TBX1 (T-box transcription factor 1): score 0.39; ORPHANET; 1 papers
- COMT (catechol-O-methyltransferase): score 0.36; ORPHANET; 0 papers
- HIRA (histone cell cycle regulator): score 0.32; ORPHANET; 1 papers
- UFD1 (ubiquitin recognition factor in ER associated degradation 1): score 0.32; ORPHANET; 0 papers
- FGF8 (fibroblast growth factor 8): score 0.31; CTD; 1 papers
- GP1BB (glycoprotein Ib platelet subunit beta): score 0.31; ORPHANET; 0 papers
- ARVCF (ARVCF delta catenin family member): score 0.30; ORPHANET; 0 papers
- RREB1 (ras responsive element binding protein 1): score 0.30; ORPHANET; 1 papers
- SEC24C (SEC24 homolog C, COPII component): score 0.30; ORPHANET; 1 papers
- JMJD1C (jumonji domain containing 1C): score 0.30; ORPHANET; 1 papers

UMLS: C2936346
